Organism: Homo sapiens
Source: Harmonizome dataset COMPARTMENTS Text-mining Protein Localization Evidence Scores
Set type: cellular component
Association: protein-cellular component associations from automated text-mining of biomedical literature
Measurement: association by text-mining

Genes (42):
NSMF, NELFB, NELFA, SUPT5H, CDK9, SUPT4H1, NELFE, PCF11, CCNT1, LARP7, HEXIM1, CCNK, MEPCE, ELL, BRD4, TFF1, HEXIM2, ELL2, GPS2, CFAP20, TAT, AFF4, NELFCD, GTF2B, JAG2,
FOXC2, CTR9, H1-0, DUSP1, SP3, TRH, GADD45B, RNGTT, SUPT6H, FOS, SLBP, CDK7, TWIST1, ZEB2, BRCA1, NCOR1, HSPA4

Set: nelf complex
A complex of five proteins, designated NELF-A, -B, -C, -D, and -E in human, that can physically associate with RNP polymerase II to induce transcriptional pausing. (Gene Ontology, GO_0032021)
